Organism: Caenorhabditis elegans
Source: WormEnrichr library Coexpression Predicted GO Biological Process 2018
Set type: genes predicted for the term from their co-expression with genes already linked to it

Genes (200):
trk-1, unc-64, jun-1, rimb-1, rga-6, unc-2, lron-14, cpna-5, egl-19, glr-5, ift-139, mca-3, dop-3, cccp-1, mgl-2, avr-14, jnk-1, daf-7, che-12, npr-27, inpp-1, tbc-16, acy-1, rbc-1, snt-4,
exc-7, pde-1, npr-28, mec-7, aex-3, unc-82, unc-7, rbf-1, lev-1, mec-10, kin-2, ida-1, npr-18, tyra-3, tbc-8, nmr-1, flp-9, F10E7.9, twk-43, hif-1, cka-2, unc-14, unc-103, plc-1, frm-3,
F09G8.5, unc-122, tpa-1, glr-1, unc-41, amt-3, egl-2, mec-3, unc-16, ser-2, egl-36, snt-1, ccb-1, dlk-1, cdkl-1, tig-2, mec-4, B0198.3, dop-5, abts-3, dop-2, slo-1, daf-37, F43C9.2, dyn-1,
clip-1, cdka-1, scd-2, mec-1, osm-1, pdfr-1, unc-104, unc-25, lgc-56, egl-23, unc-53, che-3, mec-9, gcy-32, gnrr-4, nca-2, cab-1, syd-1, ncx-4, unc-73, saeg-1, unc-4, egl-10, unc-36, tbc-18,
gcy-18, unc-49, flp-1, unc-44, gpcp-1, lgc-26, marc-5, nep-2, tmc-1, sbt-1, jph-1, gcy-28, pde-4, lad-2, cca-1, lgc-57, rgs-3, snet-1, kin-29, lgc-39, ckr-2, ins-3, tax-6, pde-6, unc-80,
kin-1, dyc-1, twk-17, gbb-2, cup-4, sol-1, feh-1, ptl-1, acr-2, unc-77, unc-43, cha-1, F26E4.3, gar-2, mec-18, unc-58, tag-180, unc-9, egl-21, cho-1, twk-39, unc-13, ubc-17, cal-4, glc-3,
cmk-1, rab-3, acy-2, lgc-36, F21D12.3, snn-1, gar-1, gpa-7, npr-16, dig-1, mps-1, gbb-1, mec-17, lin-2, rpm-1, gcy-22, lgc-58, unc-79, deg-3, lim-4, egl-8, tom-1, unc-31, unc-8, bbs-8,
ptp-3, unc-86, unc-18, ceh-18, syg-1, lgc-38, lgc-4, acr-12, nlp-14, cle-1, kvs-1, dgk-1, lite-1, unc-10, mgl-3, gsa-1, bug-1, gcy-8, irk-1, qui-1, camt-1, sad-1, madd-4, slo-2, kcc-2

Gene set: calcium ion transmembrane import into cytosol (GO:0097553)
